Alkhumra hemorrhagic fever virus non-structural protein NS1
Homo sapiens, Enrichr library Virus-Host PPI P-HIPSTer 2020

Set type: human proteins that interact, or are predicted to interact, with a virus or viral protein
Resource: http://phipster.org/

Genes (13):
RBL1, YWHAB, SRC, YWHAH, SFN, TRIB3, YWHAE, GRB2, CDK2, YWHAQ, YWHAZ, CSNK2A1, YWHAG
